Organism: Mus musculus
Source: miEAA, miRWalk Organs mature

microRNAs (1):
- mmu-miR-15a-5p

microRNA set: Blood-Brain Barrier
